Relations of Homo sapiens BICRA in MSigDB transcription factor motif sets, through Pathway Commons

BICRA has its expression controlled by HSF2; REPIN1; TFAP4.